Gene set: fingers
Species: Homo sapiens
Database: Harmonizome dataset GeneRIF Biological Term Annotations
Set type: biological term
Association: gene-biological term associations from literature-supported statements describing functions of genes
Measurement: association by literature curation

Genes (37):
AIRE BCL9 BRF1 CNBP CTCF EP300 FLG GATA1 H3-4 HDAC3 HDAC4 IKZF1 IKZF2 ILK KAT6A KAT6B KDM5B L3MBTL2 LIMS1 MBNL1 MCOLN1 NUP153 PLAGL1 PYGO1 RANBP2
RAPGEF3 RNF112 SP1 TET2 TSHR ZBTB16 ZBTB33 ZFP36 ZFPM1 ZNF217 ZNF350 ZNF366
